Factor: TCF7L2 (transcription factor 7 like 2)
Organism: Homo sapiens
Source: GTRD 20.06 (part 5 of 6)
Method: at least one ChIP-seq meta-cluster of the factor in the promoter, -1000 to +100 bp from the transcription start site

Bound genes, continued:
EIF3D, RPS6KB2, EMX2, SLFNL1-AS1, SIPA1L1, FGD4, EIF4BP4, DFFA, ZNF577, YWHAB, SLC60A1, CRACD, CCDC88C, AC012170.2, AC138207.1, AC124861.1, RASGEF1B, RNU4-9P, RN7SL831P, RALGPS2, TMX4, AQP4-AS1, ANKIB1, POLR1HASP, RTEL1-TNFRSF6B,
LOC124905150, TMEM127, ARMC1, ENTPD4, LRSAM1, SDR42E1, SMU1, MYZAP, PPP1R35, PIN1, ZFAND3-DT, FUZ, AC011509.1, ST3GAL6, MAP3K10, ENSG00000234567, WDR70, AC021594.1, AL139420.2, THRA, AC018521.2, AC106791.2, S100A8, BTBD18, VKORC1,
MIR135B, ZFAND5, MMP20-AS1, ZBTB11, SGSM3, ENSG00000231136, RPL7L1P8, ENSG00000260874, DHRS4L1, RPS19, ZNF236-DT, CAMKK2, ANXA4, TM2D3, ENSG00000267740, SNORD32A, POLRMT, ENSG00000228286, ENSG00000266929, AL354861.3, ENSG00000230980, CKLF-CMTM1, BTN2A1, C2, ENSG00000232370,
RNU1-1, UBFD1, C20orf141, TSPAN1, PRPF40B, TTC13, ENSG00000234685, LRRC17, MIR203A, ENSG00000254255, MRRFP1, ENSG00000280426, LINC00993, SULF2, MTA3, MTO1, PLCH1-AS1, ACOX3, ENSG00000244641, GNAZ, GALC, ENSG00000260657, LRRC9, VPS37A, KBTBD8,
MLH1, PTPA, NUTF2, MTND4LP17, AL139081.1, AC002310.4, ENSG00000260899, EXOC1, POM121, ZMYND11, RFX8, CD55, LOC105373346, FBXO3, CEP85L, CRYZL1, CCDC157, ERH, TBCEL, UQCRH, AC009951.5, LINC01098, ATP8B5P, AC020558.1, ATAD3B,
OXR1, ZNF165, MYL12B, GALNT1, ERCC6, CALD1, FAAH2, PPTC7, TNFSF13B, MAPK7, ISG20L2, ABHD6, ZNF189, NR2F1-AS1, ENSG00000260519, MTATP6P26, CIDECP2, LIAS, SECISBP2L, DAZAP1, PSMC4, AC064801.1, SEZ6, AP002478.2, WLS,
CPT1C, VAMP4, ZMYM4, CEMIP2, ENSG00000280987, RPL30, AC138123.1, NDRG4, C15orf61, ENSG00000213690, RNF214, AL033528.2, SDHC, CDC42, DCAF17, LDLRAD4, RAD52, ZNF182, PRODHLP, BRMS1L, TRRAP, MYO18A, DLST, POLD4, SPCS2,
ZZZ3, CELF2-AS2, RNU7-105P, F2RL2, AC244034.2, RNU7-11P, ENSG00000236164, SLC10A7, DTNA, LRRFIP2, ZCCHC12, ZNF598, ENDOV, ZNF777, TPRKB, SCNN1A, TAPT1, AGRN, NEIL2, PRKCD, IGHMBP2, KLF5, ENSG00000226196, LINC01336, ENSG00000238021,
RANBP2, ZNF25-DT, DYSF, RAB4A-AS1, ENSG00000260714, KLHDC2, CD63, AC131212.1, ENSG00000235945, PRLR, PHKB, AC092142.2, SPAG6, C1QA, AC013724.1, EXTL3, APBA2, SIN3B, FDXACB1, TRPV3, PSMC3, LRRN4, CALM3, AC010997.5, LTBP2,
PAN3, PARP11-AS1, CNPY2, OLIG3, DGCR8, RNA5SP392, PML, RPL21P59, ATP5MF-PTCD1, RSAD2, PSMB4, LOC100419894, AC023389.1, PIK3CA, MIR3681HG, POLR3B, STPG2, POMT1, RBM25, ZNF253, GLCE, AC004477.2, RPL17-C18orf32, RPP38, CDC34,
MT-RNR2, IBTK, ENSG00000247324, RFX1, ENSG00000233040, UPB1, RSPH4A, GTF2IP12, SMG1P7, MOSPD3, ZNF213-AS1, GMPR, SLC49A3, PRP4K, GPN1, AL596087.3, PHF13, PDP2, RCN2, HTRA3, GALNS, GRHL3, DGCR6L, LIN7C, GGPS1,
PCBP1-AS1, ENSG00000260342, PCMTD2, ATP9B, PDXDC1, OLMALINC, ARFGAP2, HMGN1P13, ACY1, AL365295.1, LMNB1-DT, KCNB1, ENSG00000257896, ENSG00000259053, IGLV1-41, ACKR2, SERGEF, LOC124900256, ANAPC7, PPP1R9A, TNFAIP2, PRIM1, NEK6, FPR3, ENSG00000140650,
NBAS, ENSG00000267477, ZNF780B, LINC00501, RDH5, COXFA4L3, LINC02800, ENSG00000280368, VIM-AS1, NHEG1, AC008738.3, AL353604.1, LOC105377261, EGFLAM, MALL, PLCB1-IT1, HERPUD2-AS1, GTF2A1, PRCD, LOC107984643, NKIRAS1, KCNMB2, CARD8, PTBP1, DYNLT2,
IGF2BP3, ZNF77, ZMYM1, SPTA1, ZNF818P, AC114730.1, LATS1, ENSG00000279043, MROH2B, PCGF3-AS1, AL133346.1, CLVS1, AP000781.1, LINC01871, GRM4, ZRANB2, PLIN5, F13A1, CCDC171, UBTF, ENSG00000162840, GTF2B, DIMT1P1, AL157762.1, SNRNP27,
MT-TD, LOC100131038, UBAP2L, KY, COL4A1, KCTD12, RBM27-POU4F3, JPH1, LOC105378242, ENSG00000258633, AC254633.1, AC137579.1, AKAP2, ENSG00000235205, MTCH2P3, PEX2, TATDN2, MED24, ALKBH3, RPS27P28, RNU7-27P, CIR1P3, ENSG00000258017, CASC3, ENSG00000232060,
TOMM22, CXXC5, MIEN1, SNORA64, ZNF235, RALY, ENSG00000267147, LINC02611, KDM2B, GRAP2, WDR17, SAT1-DT, ZNF160, GPR35, XIRP2, RN7SL791P, LOC124901582, ZNF174, IQCH-AS1, COL12A1, DNAH7, STAT5A, UTP15, LGR6, ARHGAP29-AS1,
TSNAX-DT, ZNF23, ENSG00000219993, RNU6-800P, MED17, ALDH1A2, PCDH8, TASL, CPB2-AS1, MIR4787, ENSG00000236617, AC069148.1, LMX1B, PTP4A1, SCAMP2, DSCR9, SEC1P, B4GALT1, PGK1, PNMA1, STKLD1, YLPM1, HNRNPA1P49, LOC102723305, ZNF639,
ENSG00000251604, COL4A2, RBBP7, MIA2-AS1, CTDP1, RPS23P5, RPL7P30, FBXO8, SAMD3, PRND, ACP7, ZNF346, SYNPR, ENSG00000255292, BHLHE22, TRD-AS1, TRAPPC3, ERGIC1, ZIC2, RNF169, PARD3B, ENSG00000253894, UVSSA, C1D, SH3PXD2B,
CCDC137P1, FAABTP, AL031432.3, ENSG00000279069, LINC02166, PPP1R16B, NSUN4, RABAC1, MARCHF3, SCOC, LYSMD3, MYH9, TGIF2-RAB5IF, MLXIP, NPHS1, ACVR1C, AL022313.2, AL137071.1, ILDR2, CCT5, BBS7-DT, COL4A3, FEZF1-AS1, MIR6070, ENSG00000277782,
FBXL13, UGGT1, AL133387.2, TMCC2, CYP4B1, STX11, ID1, NDFIP2, ZNRF1, AC096736.2, LIN9, BAG1, CYP1D1P, CKAP2L, KRR1, SZT2, CABLES1, ENSG00000235369, NEDD8, MRPL51, INVS, ENSG00000258718, PSMC3IP, NLRC5, ENSG00000150526,
AC005696.1, AC005288.1, DLX2, KIF23, SLC25A32, ENSG00000270344, GJC3, ZNF217, TRMT13, MAP3K7CL, ZBTB48, ENSG00000265316, RIPOR3-AS1, AC008443.4, NECTIN1, ENSG00000214110, RNA5SP75, CAPN5, TUBGCP3, EIF6, BTNL8, AL031673.1, NDUFV2-AS1, ENSG00000258082, RAPGEF6,
DRC9, AP3S2, C5AR1, NTRK3, FLAD1, ENSG00000267335, ENSG00000275681, LOC122526780, EPIC1, DAXX, GIGYF2, SAP30BP-AS1, LINGO1, WBP2, UBB, TNS3, GPR161, ENSG00000254706, MRPS18B, NDUFAF4, POLR1C, MT1X, NUDT4, NPM1, PRH1-PRR4,
RPS15, EDNRB, ENSG00000278752, ZNF143-AS1, SPACA9, MGAT1, NRN1, PDZD8, EPS8L2, AC010654.1, CCND2-AS1, TFG, ACKR3, MTBP, TRAM2-AS1, SRFBP1, DHX9, WIZ, TARBP1, MTFMT, LINC02418, CREB3L2, NUP155, MACO1, AC245140.2,
OTUD3, CTSS, LINC02739, BAIAP2-DT, RN7SL125P, TROAP, CD53, TP53RK, YJU2B, PELP1-DT, GLCCI1, UXS1, LOC100507053, SLC12A9, TNFRSF11B, RNF157-AS1, RPL6P28, PRRT1, WDR18, ENSG00000227133, ENSG00000283411, UBE2E3, IL12B, PRR3, LINC03052,
DGKI, LOC105274304, MILR1, MT-TH, PMF1, CMC2, SMARCA2, CISTR, CCSER1, AKAP6, TRAPPC10, MIR1299, COPS8, AL359752.1, PSMB6, MIR548AG2, GFRAL, SEC11A, CAMKK1, ATOH8, AC092720.1, PTPN23-DT, ZNF407, ENSG00000188002, ASB5,
FAM117B, OSGIN2, WDR43, METTL2B, NEK4, SIRPG-AS1, KCTD6, ENSG00000230681, PDIA6, GHDC, ADAM5, DMAC2, BBIP1, HCCS-DT, JUN, SLC1A1, LHX3, MACROD1, NTNG2, BCL2, MSL3P1, ADI1, RAB35, LZTS3, SARM1,
RANBP1, PREP, ERICH6-AS1, MIPEPP3, AL121820.2, ENSG00000279858, TMEM41A, MED15, HNF1A, MASTL, CNBD2, DCAF6, UROS, TMEM232, ENSG00000226864, AC110769.2, GALNTL6, LMBR1, PCMTD1, ENSG00000267604, ENSG00000271180, ZNF582-DT, ENSG00000228043, AC112220.3, GLYATL1,
TTC31, SRXN1, SPG21, ZNF133, RBM12B-AS1, ENSG00000224896, OSBPL7, LINC01730, PFDN1, SMDT1, RNF144B, TBC1D23, TLCD1, ACOT13, ZBED5, RBM14-RBM4, NR4A3, SNHG12, PHF3, ENSG00000259953, S1PR2, FES, EIF3M, UBTD2, FABP5P6,
NUCLEOLIN, COG4, AC007731.3, AKR1D1, PQBP1, AC008667.4, ACTA2-AS1, CLN5, ABLIM2, OSCAR, ENSG00000250330, CKAP4, ATOX1, ENSG00000279742, ENSG00000256248, ENSG00000233547, ZNF283, LINC00640, C12orf43, CYP27B1, ENSG00000245552, RGS6, STARD13, MAFF, ENSG00000236090,
BBOX1, PVR, JSRP1, USP37, SH3BGRL3, WWC2-AS1, CCDC121, ATXN1L, PPFIBP2, PGAM1, ADCY4, AC124944.1, MTOR, AC010761.5, ABHD16A, CCDC192, UFSP1, CP, RABGGTA, APBB1, ENSG00000226054, ENSG00000260682, SELENOT, HSPA14, IARS1,
NOXO1, RBM43, MAG, LOC112268411, USP4, IQANK1, NR2F2-AS1, OLR1, ENSG00000279368, SLC39A1, GZF1, CLCNKB, FLYWCH1, AP2S1, SCPEP1, INSM1, LINC03013, MIR8059, SNCAIP-AS3, LINC02458, ENSG00000271938, LRRC2, SNORD58B, GPN2, ENSG00000244382,
AGO3, CD24, TMEM123-DT, ENSG00000275231, NDUFC2-KCTD14, ENSG00000215006, TJP3, GGACT, TLE3, JPT2, SLC4A7, SLFN12, CENPP, CCDC91, MTA1-DT, ENSG00000269460, AC063943.1, DUS4L, VPS28, PCDHGA10, AKAP12, FAM120C, GASK1B-AS1, AL121845.4, PHF14,
CTNNAL1, CASP6, DNAJB11, PCBP1, STEAP2, C11orf91, CEP41, LOC100421468, MYOM2, ENSG00000250400, PPP2R1A, AL731577.1, DRG1, RUSC1-AS1, DNAH14, HDDC3, FLCN, LINC02236, RPL13A, ZKSCAN3, ZNF322, SPTLC2, AC108134.2, RAB29, ENSG00000243495,
ENSG00000228274, SNU13, KANK1, ENSG00000280232, LOC100422399, C13orf42, ENSG00000267432, ENSG00000235101, CREM, GIRGL, ENSG00000232912, SERP1, UBE2Z, GRAMD1C, AC025437.3, ESCO2, MVB12B, ARRDC2, TMED2, MIR145, DHX34, EFNB1, GPR155, TTLL7, ENSG00000246560,
HAUS2, BRD10, GSTA4, HAS3, CTR9, IL20RA, MICU2, LOC101928924, SSUH2, IRAG1-AS1, AC092119.3, CYLD, AC131210.1, DYNC2I2, GUSB, RN7SKP126, PTPRO, NEK8, PHIP, IGF2BP1, STK32A, NCLN, PTGES3, TET3, CCL3,
FBXO34-AS1, SYCP2, LINC02900, DNAJC27, ENSG00000178596, AC013356.3, PSME1, LOC105377438, CLTCL1, TMEM107, SRSF3, PLCB4, AC022778.1, TRMT112P2, AC020659.2, THBS3, P2RX1, ENSG00000274430, DPH7, RPL7P4, ENSG00000283189, UBA6-DT, INAVA, SLC67A1, ERCC1,
RAC3, ENSG00000220131, CD36, UGCG, FNBP4, PHLPP1, POLR2E, CDH26, TRIM47, AL157400.5, MYO1A, ATP1A1-AS1, SNORD30, RNF185, FAM187A, DISP1, ANAPC1, LOC441239, POLN, SHC4, OTUD1, UNC79, SKIDA1, KTN1, JMY,
SAMD15, GPSM3, PTDSS2, ENSG00000271040, ENSG00000240995, GPAA1, ATOH1, TRAPPC2L, THSD4, ENSG00000232022, AC025465.1, DDX42, AL020996.3, SLC16A10, ZNF674, ENSG00000229291, VARS1, AC147067.1, CCNH, IGLVI-42, ZFYVE19, AC004223.4, POLR3E, ENSG00000261242, RNU6-1218P,
NEU1, RIMOC1, DRC7, HOXD8, SNX8, PUM3, TLCD3B, ZNF548, FAM66B, NTN4, TMEM160, EPM2A-DT, COG3, SLC11A2, GFI1B, LINC00680, LAG3, PROM2, ENSG00000282864, ENSG00000225730, CWC15, CCDC90B, CCL24, CNR2, IFI27,
TALDO1, AC119427.1, ENSG00000257303, ATP6V0C, PSD, LMO7, IGLV9-49, SORL1-AS1, ENSG00000254973, TECPR2, BANF1, CNTN5, RGMB-AS1, ZNF12, MINDY4, PIK3C2A, ENSG00000283553, MIR4672, SCYL3, SLC35H1, ENSG00000268173, BAZ1B, FAM216B, ZDHHC4, DEFB132,
ENSG00000260608, MBLAC2, IQCN, ENSG00000270766, AL160408.4, ENSG00000254732, UBL5P4, ENSG00000254854, MRM3, RNF34, EPS8, GATA2, APBB1IP, RPSAP65, DBNL, SLC35F4, ASIC1, ANKH, ENSG00000218180, NDUFB7, MCUR1, AC048341.2, ENSG00000232504, ECHDC1, ADAM22,
RTN4RL2, ENSG00000236869, RTTN, CALM1, KLF4, ARHGAP19-SLIT1, KCTD7, TBC1D1, CIBAR1, PELI3, SCAMP4, MTSS2, RP2, ARPIN, LOC100287290, EVI5L, FBXW2, EXOC5, SLC35E2B, MED20, AIDA, STARD10, SEC24D, ANKMY2, HRH2,
ATM, CCDC42, TNS4, TSC2, SPSB4, ZCWPW1, RFNG, ANKRD49, ENSG00000277142, UAP1, AHNAK, HS1BP3-IT1, MLX, ALKBH7, GJA9, YIPF5, OSBPL3, SLC7A5, SPMIP10, LINC02259, MTND2P33, CTNNBIP1, TIPARP, AC024575.1, LINC01124,
SUPT5H, S100A9, DSG2, AL359232.1, RAB18, STS, AC245052.1, ENSG00000280367, TBC1D14, OTUD4, GAR1, ENSG00000255182, LOC124902815, LIMS2, CRKL, POLR3F, KCTD13, MRC2, FALEC, GPAT3, RNA5SP229, GBA1, LINC02971, AC016773.1, ENSG00000230555,
AGGF1P6, HMOX2, MAPK9, PAN2, SEC61A1, IL9R, SFTA1P, U47924.2, RPS7, TRIM21, KRTAP2-5P, EVA1C, FAM53B, ENSG00000257921, SQSTM1, AC009163.1, ENSG00000256100, S100A2, TMEM120B, LOC124906346, TMEM74B, SELL, CBFA2T3, TG, UTP4,
HK3, ENSG00000274293, SP3, PRMT5, LOC107985020, RAG1, ENSG00000120341, ENSG00000239569, SNX9, NMT1, SP9, ENSG00000271949, CPXM1, RCOR2, AC138932.5, AP001172.2, AC096745.2, PELATON, MTMR3, DNAJB5-DT, TMEM196, TRAV18, ENSG00000230147, MYORG, AURKAIP1,
BRCA1, FXYD3, PKD1-AS1, XPO7, FOXD1, MRPS25, CDKN2D, U2AF2, CNN3, AP000235.1, RNA5SP85, CDC42BPB, IRAK2, RPL7AP74, CETN3-AS1, RNF128, MARK4, GPRC5C, ENSG00000264488, ENSG00000250325, ENSG00000277752, DDB1, BOLA1, CNGA4, TMEM109,
BRPF3, PFAS, GLIS2, YTHDC1, ABRAXAS2, ENSG00000272967, ARID2, ORC5, CDH20, HEXA-AS1, JMJD1C, LOC124905134, RNU6-263P, Z82244.2, MLLT6, SRP72P2, RPS3A, SLC6A15, SP110, PKD1, POC1B-GALNT4, COA5, PDE4DIPP6, ENSG00000271991, NAV2,
AC011603.3, CAPZA2, ATAD2, AL137802.2, ENSG00000278990, SLC25A16, DEGS1, MARCHF5, VWA2, RPF1, DYRK1A, AC009088.3, AC006547.3, NEO1, KAT2B, ENSG00000130703, NEDD8-MDP1, MANBA, ENSG00000270975, PPP1R13B, WNT9A, TELO2, NSRP1, POGLUT3, TFCP2,
LINC01537, LMAN1L, KCNH2, ENSG00000234614, BATF2, ENSG00000236751, LARGE2, LINC00870, MRPL35, PANK2, DNTTIP1, TCF24, TCF7L2, CFAP418-AS1, AL117378.2, DGAT1, ZNF775, ENSG00000259839, KIF1B, SOX18, TXNL4B, RNU6-1023P, ENSG00000228624, FAM117A, EN2-DT,
AAMP, STK32C, CORO6, VPS52, NDUFB5, IP6K1, TCF7L1, PRSS2, LYSMD1, CABIN1, UBA52, TMBIM1, DHX8, KSR2, LYPD3, SLC25A21, TRIP11, ENSG00000237418, CDX1, ARHGEF3, DLGAP4, ZNF341-AS1, ENSG00000237352, TEX22, GCNT2,
ENSG00000272762, RNU6-89P, TOM1, TUBB4A, AL135818.1, PKDCC, AC106028.5, TEAD4, GATM, AC074327.1, STPG1, RTN2, SNORA78, TPM2, ENSG00000283352, PPARGC1A, GNA14, PCDHGC4, DNAJC3, TMEM40, ENSG00000200084, FASTKD3, MRTFA, DDX56, ZNF81,
MRPS33, ENSG00000242242, CENPW, KCNAB2, CAMK2N1, TM9SF2, PYGL, LOC105370635, NDUFA3, PPM1K-DT, ACO2, AC087277.2, ENSG00000257830, RCOR1, BASP1, UQCRC1, RAP1GDS1, NANOS3, IFIH1, LINC01366, IGLVV-66, ENSG00000227177, CEP120, MDC1, WNK2,
ZSCAN23, AC005540.1, FAM240A, PATL1-DT, RGL2, RPS27AP14, MROCKI, H4C3, USF2, PRUNE2, EMP2, ENSG00000243300, RIDA, AC110058.1, TGFBI, PLXDC1, MIR3663, CHMP6, ENSG00000258704, POLR2G, CLP1, RBBP5, PANX1, RNF135, SLC44A4,
SERINC2, LOC124900217, CDC14A, FGFR1OP2, ENSG00000244573, LINC03011, YWHAH, UPF2, TBC1D4, GPC1, ZNF213, CD59, CDK11B, AC079075.1, SUPT7L, ARHGAP22, CEP57L1, LINC00467, HS1BP3, UGGT2, KBTBD2, SURF4, ZNF710, LOC100419572, C1orf159,
ENSG00000237831, SSX2IP, STRN, CBX3P2, EMC3, ENSG00000203546, FSD1L, ADGRL1, TAF4B, RBM41, ZNF410, SEMA6B, GTSE1, CEBPE, ACE, RPP25, MICOS10-DT, TPM1, ENSG00000227973, MRPS7P1, DNAH11, CMIP, RNU6-1309P, ZSCAN5A, TM7SF3,
PLAC8, ENSG00000196826, RAB11A, MIR654, CAPN15, ENSG00000255234, CDH17, PORCN, AL117335.1, HNRNPH2, FKBP2, TBC1D10A, ENSG00000229766, FIGN, ZFHX3-AS1, GNG3, MDK, PITHD1, CDC7, PRSS35, BTNL9, RPL32P30, B4GALNT1, AC114956.3, TENT2,
ENSG00000257389, TRPC5, SMPD4, PLEKHA1, ZCCHC9, ABCA7, SEC22C, AL132857.1, YRDC, MIR212, CSPP1, AP004609.3, SERPINE1, MTERF2, TMEM250, ENSG00000280329, ANKRD24, FZD10, HEXIM2-AS2, PDCD11, RASL11A, SH3GL1, SPTSSB, AP002815.1, MED13L,
CELSR2, AC022154.1, ERCC4, ZNF350, TRBV20-1, XK, ENSG00000259273, POMGNT1, RNU6-2, SRSF11, WARS1, STAG2, DDX5, AC005832.1, RIGI, FNDC3B, ELFN1-AS1, C5orf34, FYRD1, SLC34A1, ENSG00000225039, PMS2P4, SLC7A10, AL590666.1, SELENOH,
SELE, MARCHF6, ENSG00000270681, AL731566.3, FBXO33, ATP6V1G2-DDX39B, CREBZF, ENSG00000274154, ENSG00000259358, AC079305.1, HOXB6, ZBTB40, ANKRD37, HCN3, CWC27, NR2F2, GRK6, AL121772.3, RNU6-761P, FLG-AS1, CIAO2B, XAF1, CEP97, PTPRB, RTL9,
RNU6-1195P, ZNF236, XXYLT1, ZNF331, ENSG00000233328, SLC25A13, TARS1, USP47, MRPS30, LRRC37A5P, UPF3B, CYBRD1, MAP3K13, DCAF4, HNRNPUL2, ENSG00000283512, AKAP1-DT, FRS2, SRGAP2, C5orf22, AC008686.1, AL391069.3, PLAC9, ENSG00000260148, KCNG3,
PSMA5, MRLN, ENSG00000181222, AC018653.3, ENSG00000235150, SERINC5, LOC105369885, EPB41L3, KRT16P6, ENSG00000256725, ACVR1, FAM167A, MIR548E, AC138207.4, SNORA20B, JUND, LOC101928107, PINX1, ENSG00000227925, LOC124903074, RAET1G, IFT140, REEP6, RIPK1, CD300LB,
GALNT12, STXBP2, LOC124900347, ATP5F1B, STRBP, TXK, TIGD5, FOXRED2, ENSG00000228791, INTS8, CLEC7A, ENSG00000280046, ENSG00000280453, ENSG00000230882, BBS9, BOP1, RSL24D1, TMEM79, ZCCHC14, DARS2, MIR759, SETD2, CBR4, PUM2, CAPN10,
LOC100129607, LINC00628, LINC02325, ENSG00000261779, NPHP1, NOSIP, TSTD2, PIWIL2, CHCHD4, DPYSL3, LINC00574, ZKSCAN2, L3MBTL1, PARAIL, ENSG00000260526, PRDM8, PAFAH1B1, VMA22, HSPA7, ENSG00000253186, AC092490.2, ELSPBP1, TREX1, PDCD4, SDAD1P4,
RO60, CRMP1, ENSG00000223508, GPHN, EWSR1, RN7SL756P, ENSG00000233578, ENSG00000159216, MMP10, FMO5, NDUFS7, SP8, PROZ, ENSG00000249494, DEFB125, SLC38A2, LAYN, SARAF, CSNK1D, CNTNAP2, ENSG00000259353, RMRP, AC068790.6, CFAP43, TRAK2,
GAD1, PTPN7, TRAF5, COL19A1, FCMR, TLL1, STATH, NXPE2, ENSG00000228801, CCNT2, ABCB6, LOC105372990, AL360268.1, AASDH, RPS10P1, HS6ST2-AS1, ATP6V1F, NAIF1, LINC00886, NRAD1, ZNF845, CDH13-AS2, COMMD1, TMEM87A, TMEM9,
ENSG00000275038, LINC02643, CHCHD2, COX16, ZNF726, TMCC1-DT, ENSG00000233639, MYOM3, CENPE, ENSG00000228236, NUDCD2, HSP90AA1, CDK2, ENSG00000204060, ENSG00000274949, LRRC8A, SCAMP3, ENSG00000232098, MYO7A, PDGFB, ENSG00000255267, ENSG00000261029, AC092422.1, LINC02253, DHODH,
SOCS6, CDK5R2, USP3-AS1, LYPD6B, ZNF250, AIF1L, QDPR, AC009271.1, WASHC2C, AC244250.1, TSPAN18-AS1, HYCC2, TSNAX, AC022762.2, CDCA7L, ENSG00000217824, ENSG00000105793, JMJD7, EZH2, CHI3L2, TSNAX-DISC1, ADD3, OIP5, UBN1, CAMSAP2,
TENM2, ENSG00000251151, RNU6-777P, RLIM, ZNF17, RNFT1-DT, LOC124900179, ITGB1BP1, SETDB1, LINC03014, ENSG00000256407, JRKL, UBXN10, PSMA7, AC015802.4, AC004803.1, RTL10, CCND1, WDR73, TIMM29, IPMK, FMNL1, AC006460.1, AJAP1, LMO2,
PTCD3, KDM4B, ENSG00000270562, PPP5C, AC015795.1, MIR138-1, PNLIPRP1, RFX5, DSTN, COPA, DMAC2L, LIG4, FANCL, PDLIM5, CBLIF, ING4, RPS4XP11, ENSG00000214826, CMAS, ENSG00000255104, MYBL1, GPRC5A, YAF2, PPCDC, DICER1-AS1,
SAMD12, PRDM13, CRBN, SNORD114-5, MKRN3, GFI1, ACP3, MYCL, PSMD8, IBA57-DT, LINC00857, FRA10AC1, TM4SF1-AS1, TRMU, DCAF11, H2BC20P, PRR5L, GLA, HIP1, LNX2, SLC4A1AP, VMA12, KRT18P12, NUDT14, ZNF37A,
KDM4F, RAB27B, UBE2C, PRCC, MTMR12, EGFR, ELK4, LOC124900305, USP35, MBOAT1, BMP7, MGP, MADD, TRAF7, ARMH3, GALK1, MT1IP, RAET1L, LINC01963, ENSG00000258765, TMSB4X, ENSG00000257507, DHX16, ENSG00000226819, ADK,
PPP1R11, ZC3H10, TTC9-DT, CRELD2, MXD3, CCDC117, IGFBP5, ENSG00000226745, NCDN, MDM2, ENSG00000237663, NOX4, CRPPA, DCDC1, NCF4-AS1, CNNM2, RAB8A, ZNF212, CPEB4, ENSG00000256861, COPS6, FOXO3, PGM2L1, LINC02532, LINC02343,
PRDX2, PDILT, PGAP2, MIR153-1, GAS5, TACC3, SYT8, SPDYC, RASAL2, ZNF668, C1orf56, AC027682.6, ENSG00000278963, NUDT2, WDR55, TNC, BAZ2A, LOC124904411, ENSG00000279781, ENSG00000166848, USP27X-DT, ENSG00000235371, KYAT1, EMC4, RAMP1,
CD84, POP7, SEC61B, RFXAP, SMG8, CD44, APP-DT, C12orf76, AJ003147.2, NAA60, NDUFAF5, EPCAM, TMED3, ADCY6, IL36R, KRTAP5-14P, LOC102723878, ARPC1A, LINC01252, LOC100420186, MROH8, C11orf68, CLIC4, SLC2A11, LDHB,
PACRGL, TMEM187, CISH, MATR3, AP000894.4, HMMR, ENSG00000249829, AC009522.1, CDH3, LINC01179, ARHGEF37, ZNF225-AS1, KLF7, RNU6-988P, HNRNPAB, DEDD2, CPSF2, ENSG00000237301, RN7SL567P, AC134312.6, CCNK, C6orf132, UBE2D4, ENSG00000255427, SEPTIN7P1,
MRPL47, TNFRSF9, SEC22A, RAD51D, UBE2N, OGG1, HAAO, FUT1, SCN2A, STK11IP, ITPRIPL2, DOHH, AC243773.2, SSR2, SLC35D2, SLC3A2, ENSG00000249210, AC121338.1, LOC100129923, SPATS2L, MIR548AW, BTK, ENSG00000249981, RNU1-83P, CATSPERE,
HABP4, RNA5SP242, IRF2BP1, ENSG00000259843, SON, AC079305.3, MRPL54, C11orf86, NEMF, SEC62, PCNX4-DT, GPALPP1, H2AC6, STOML2, MAP3K11, H2AC15, CFAP184, AL023806.1, MIR301A, NOC4L, RASAL1, RAF1, ERVK3-1, ZXDC, ENO2,
RNGTT, ENSG00000229324, HAX1, SYNGR4, BZW2, ENSG00000214807, ZNF280C, NEBL, ENSG00000245322, KIAA2013, RPS15A, TAS2R6P, C9orf163, RNA5SP176, PGAP4, PLEKHG3, ENSG00000214318, SDHAP4, SH2D7, RBM12, MYL5, HTATIP2, TBC1D8, SIDT1, PSMA6,
OSBPL9, EXOSC9, ENSG00000279764, RPL8P3, TWF2-DT, EXOSC7, IRS2, MSANTD3, LINC02882, ENSG00000269533, SMAP2, NR3C2, ZFP57, COL25A1, TNFRSF10C, PPP1R35-AS1, B4GAT1, PTPN22, ACTG1P24, C6orf141, DPH5-DT, ENSG00000272721, ZNF16, SRC, RNVU1-27,
MFGE8, GTF2H3, CDK19, DNPH1, CHMP1B, MAPKAP1, RHBDD3, RNU6-450P, RNU5F-7P, ENSG00000236349, ZNF408, ETV2, ZNF436-AS1, C6orf89, CLCN4, NKX2-2, CEP135, LHFPL4, MIR4470, AL121906.1, SLC2A9, ADAM11, ENSG00000237138, TBC1D30, H3C4,
PSMC1P2, AL591222.1, THAP12, MIR4729, WASHC4, KCNQ5, SOX14, ENSG00000270132, ENSG00000279491, AL138831.2, IL4R, C9orf40, PHKG1, INPP5J, ENSG00000239899, LOC105379109, NKX3-1, RNU6-754P, VRTN, ENSG00000248351, HIVEP1, SFR1, AZU1P1, SEC13, CDC5L,
MEPCE, PPT2, IGFL4, ADAM29, MAFK, ENSG00000225850, DNMT3B, ENSG00000228242, ENSG00000254887, PRKG1-AS1, AC006299.1, EBF4, ENSG00000283590, CTNNBL1, PJA1, LSM14A, UGT2B28, MOB3A, CNIH1, AGBL1, HAUS1, MAGT1, ARHGDIB, CARS2, TYW3,
ENSG00000260249, CECR2, ADGRL2, STRN4, ZSCAN12, TGM5, COX6B1P7, AC009126.1, MIR3158-2, LGMN, AL008729.2, DNAH3, USP7, ZNF92, ACACA, PPFIA2, DNM3, GPR137, ZNF646, ENSG00000231468, SPAG5, FAM133GP, SYNE2, THG1L, ZNF532,
SLC25A28, RNU6-1093P, RRP1, INTS15, CYB5D1, ZBTB44, ENSG00000282682, WDR1, G6PD, ZFP1, DNAAF8, CDKAL1, KMT2C, MFN1, ENSG00000273674, ENSG00000260908, AC069213.1, MLST8, MED21, UBXN1, RNU6-83P, AC242426.3, SPICE1, LINC01303, ZNF227,
PEX10, LARP1B, RPS27P1, RNU7-55P, SMO, ZNF575, ASB8, ENSG00000263917, ENSG00000280571, HEY1, AC109927.2, CMBL, FRMD4B, AC010761.2, FTSJ3, GNG2, MRPL39, P3H2, KIFAP3, SLC7A8, PPARA, BICDL1, SLC41A2, PECR, LOC105369728,
NR1D2, MSTO1, FGFRL1, CFAP184-OT1, VIL1, LOC124903255, ADAP1, DOK2, AC090206.1, AP2A2, FGFR2, DUS1L, AC012313.7, SLC12A5, METTL14-DT, ENSG00000234026, ENSG00000230530, ENSG00000260271, PTP4A2, GALE, GDAP1, COA6, AL008638.6, CLEC4OP, LPXN,
RN7SL856P, MTMR9LP, KCNIP2, TRIM4, NFATC1, ZNF292, BEND3, LOC105379230, PROCR, CAV1, CLN3, RNU6-919P, AC242426.2, ABI3BP, SELENOP, TULP4, LINC02593, ENSG00000256035, ZNF787, LIFR, AC087623.3, MIR6165, TRCR1, AL354919.1, TMEM144,
GBF1, ARL2-SNX15, ZNF724, FHAD1-AS1, SMPD2, TAF13, RIN3, ENSG00000235042, ATG16L1, MAFB, BIRC2, GPR78, LOC105370769, CD9, NPHP3, VESTAR, GABRA6, TCOF1, HDGFL2, PDZD7, UQCC3, CDIN1, AL033504.1, ZNF703, LBX2,
ZMYND8, MIR7-3, RN7SL3, RNF121, LRRC8C-DT, RPL23AP79, VPS25, ATP6V0B, RBM12B-DT, FBXW9, ENSG00000229143, GOLGA8N, AC002456.1, ENSG00000211829, HELQ, ENSG00000213160, TXNRD1, BIN1, RNA5SP492, AC109492.1, RRP36, AF213884.3, SLC25A12, PXMP2, AP001453.1,
MDGA1, RN7SL434P, NPSR1-AS1, TLN2-AS2, BCL2L2-PABPN1, ENSG00000242154, AP001893.3, NMB, CXCL2, GRIN3B, ENSG00000250519, ELL3, CYP51A1-AS1, ALDH5A1, NSG2, LINC02202, ENSG00000260443, RNH1, RBBP8, SNORD84, COL4A5, IL23A, RASGRP3, CD163L1, EGLN3,
GINS4, DLAT, OR52B3P, INSIG1-DT, RNU6-821P, ADAMTSL2, ADAP2, CRTC2, ENSG00000257345, MIR210, SLC25A53, ALG8, ENSG00000272734, MAPK9-DT, AC073508.3, RXRB, MYD88, BTBD10, RBM12B, CARM1, SRGAP2B, ACTB, RBM4, AL627171.1, KCNH5,
ENSG00000227775, RPS3AP52, AGO4, ZFAND2AP1, ENSG00000258608, FBXL19-AS1, CLDN16, LOC101928748, CCDC112, H2AZ2, AC007406.5, CC2D1A, ENSG00000279541, ENSG00000236540, EDDM3A, ARHGEF19, FOXO1, SEPTIN3, RPL32P3, SPATS2, MKLN1, STK40, CHN1, ENSG00000124224, SRRM3,
PCNX1, RPS7P1, CSNK1G1, OXTR, TLR1, SETMAR, TUSC1, ENSG00000282827, ENSG00000278013, SRF, ANP32B, MMACHC, URI1, CELF5, ZUP1, SPATA9, TYRO3, THOC5, ENSG00000280003, ARMC5, MCOLN1, ZFAS1, DNAJC8, ISY1-RAB43, RNPC3-DT,
NBR2, LRRN1, DUSP18, SNRNP70, FBXO17, ENSG00000213018, ENSG00000259459, RPL34, MX2, WDR62, EPHB2, AC104506.1, CYBA, ENSG00000266270, MRPS2, ENSG00000204055, PAAF1, MIER1, NR5A2, NCBP2, SLC27A2, CYP2B7P, ENSG00000225026, LRRC45, BCAS4,
TOMM5, WDR47, FOSL2-AS1, GLB1, MIR5696, ENSG00000257820, SUPV3L1, BNIP3P47, AC004775.1, CYB5R5, ENO3, AC105105.3, MAP3K14, SMARCAD1-DT, TYMS, ACTR8, NADSYN1, ASXL2, DENND1B, TBXA2R, NF1, SHOX2, COMMD2, TRIM15, LINC01275,
MPP3, CIMAP3, ENSG00000278650, LINC02171, CAMK2D, IL1R1, PAM, NUDT5, NDNF, SLC1A2, AL023881.1, TRIM24, CHMP2A, MKRN1, INKA1, PSME3IP1, ZNF649, CYFIP2, GTF2IRD1, NDST1, LOC124906209, LOC101928450, CEP170, AP000892.1, TRMT44,
AC068473.5, ATG101, RAB5A, HELZ, ENSG00000272438, NOSTRIN, GNE, AC008440.3, ZMIZ2, CPM, KCNQ4, NHLRC3, MIR3928, RAD51, AURKB, DCTN2, PLSCR4, ATXN7L3-AS1, NEPRO-AS1, PRSS27, TSR3, PSMD13, RNF113A, PARG, SLC61A1,
ARHGEF4, MSH6, SUGT1-DT, MFSD1, SLAIN1, PDCD7, TMEM269, ZNF692, FAM168A, SLC25A51, ENSG00000279554, NUDCD3, ARPC4-TTLL3, HNRNPC, ZNF653, CTDP1-DT, AC007834.1, RNF126, TRPC4AP, STIL, ECHDC2, XRN1, RBPMS-AS1, ENSG00000229999, RB1-DT,
ENSG00000273062, MFSD11, MBNL1, MCEMP1, NOS1AP, RNU6-9, CLCN7, CBX4, C10orf55, CDK5RAP2, CFAP69, AC010894.3, CHMP7, SLC1A3, CRYZ, CST7, CUL2, FCRL4, MT-TI, ZDHHC5, TRIM2, CD276, ATP8B4, ABHD17A, ROR2,
AL451137.2, ENSG00000258384, AL050343.2, B4GALT3, ENSG00000260729, IRAK3, MYO1C, MEF2D, CORO2A, ENSG00000180385, SETD5, SCO2, GHRLOS, TAF9, CASP1, TET1, SLC4A10, TAT-AS1, POU3F2, ROCK2, SEMA3F, CCDC183, TXLNA, RRM1, ENSG00000269139,
CGB2, ENSG00000240435, CGRRF1, SLC35A2, ENOSF1, DCTN4, ENSG00000279752, FCN1, SNX12, WEE1, TXNDC5, AC046195.2, DLG2, CPNE2, PNP, CLU, ENSG00000259844, ACSL4, EIF3KP3, RASSF6, TIMM23B, IFT57, KLF15, NDUFS6, THSD7A,
OR10H1, ENSG00000267512, DDX19A, GNAI2, ENSG00000223635, GLI1, MMP17, ENSG00000230290, RAVER2, PIAS4, WDR36, SNORD35B, KPNA3, ENSG00000249312, TTC7B, ENSG00000258186, DACH1, AC090739.1, TTC5, PI4KB, LRRC14, ASB7, UQCC5, AC005291.2, ENSG00000224162,
ENSG00000272916, XTBD1, GTF2F1, GFPT2, KNTC1, RNU6-1008P, NCAM1-AS2, TCTA, FABP7, EMSY-DT, KRT8P28, CSTPP1, ARPC2, ALDH18A1, METTL27, ENSG00000236278, GCSAML, SYT13, TMEM184B-AS1, ALS2CL, SHLD3, LINC02059, ENSG00000254791, ENSG00000233937, ENSG00000213735,
PCYOX1, CES1, PRKAB1, WDR87, ENSG00000236017, H4C4, GON7, NRAV, TSN, COPG1, PTRH1, CDIPT, LOC390332, AC092807.3, RWDD3, HCST, NINJ1, MIR4799, PALM3, XBP1, ENSG00000259467, BTN1A1, VPS54, HDGF, CFAP298,
ZFP62, MTSS1, PSMG2, ZNF519, EDN1, ENSG00000276309, DNTTIP2, ZNF521, TP53, FBXO15, TNFRSF10A, TSPAN31, CAB39, BCAR3, GNB1, CLPTM1, RN7SL615P, LAGE3, TMEM70, AUTS2, RPP40, FA2H, PSMB3, AC004908.1, QTGAL
